Organism: Homo sapiens
Source: Alliance of Genome Resources disease annotations
Evidence codes: IAGP association of genotype and phenotype; IEA electronic annotation

Associated genes (1):
- TLCD3B (TLC domain containing 3B): implicated, IAGP | implicated via orthology, IEA based on Tlcd3b (Mmu)

Disease: cone-rod dystrophy 22
A cone-rod dystrophy that is characterized by loss of central vision due to cone photoreceptor degeneration, with onset of symptoms ranging from the first to fifth decades of life and that has material basis in homozygous mutation in the TLCD3B gene on chromosome 16p11.
Identifier: DOID:0081448
Synonyms: CORD22
Parent terms: is a cone-rod dystrophy; is a autosomal recessive disease
